# DNA replication, synthesis of primer

Organism: Rattus norvegicus
Source: Gene Ontology annotations
Aspect: biological process
Evidence codes: IBA biological aspect of ancestor; IEA electronic annotation; ISO sequence orthology; ISS sequence or structural similarity

The synthesis of a short nucleotide polymer using one strand of unwound DNA as a template. The product is usually a RNA molecule between 4-15 nucleotides long that provides a free 3'-OH that can be extended by DNA-directed DNA polymerases. In certain conditions, for example in response to DNA damage, some primases synthesize a DNA primer.

Genes annotated directly (8):
- Prim2 (DNA primase subunit 2): involved in, IEA; IBA; ISO
- Pola1 (DNA polymerase alpha 1, catalytic subunit): involved in, ISS; ISO
- LOC134479640 (DNA primase small subunit): involved in, IEA
- Pola2 (DNA polymerase alpha 2, accessory subunit): involved in, ISO
- Prim1 (DNA primase subunit 1): involved in, IEA; IBA; ISO
- Helb (DNA helicase B): involved in, IEA; ISO
- Twnk (twinkle mtDNA helicase): involved in, IEA
- Primpol (primase and DNA directed polymerase): involved in, IEA

Identifier: GO:0006269
Parent terms: is a RNA biosynthetic process; part of DNA-templated DNA replication
